Organism: Homo sapiens
Source: Human Protein Atlas

Genes (229):
ANLN, APOBEC3B, ARHGAP11A, ARHGAP11B, ARID3A, ASF1B, ASPM, ATAD2, AUNIP, AURKA, AURKB, BIRC5, BLM, BRCA1, BRCA2, BRIP1, BTN1A1, BUB1, BUB1B, C12orf75, C21orf58, C4orf46, CASP3, CCDC150, CCNA2,
CCNB1, CCNB2, CCND2, CCNE1, CCNF, CDC20, CDC25A, CDC25C, CDC45, CDC6, CDCA2, CDCA3, CDCA4, CDCA5, CDCA7, CDCA8, CDK1, CDKN3, CDT1, CEND1, CENPA, CENPE, CENPF, CENPI, CENPK,
CENPM, CENPN, CENPU, CENPW, CEP55, CHAC2, CHAF1A, CHAF1B, CHEK1, CIP2A, CKAP2, CKAP2L, CKS1B, CKS2, CLSPN, DDIAS, DDN, DEPDC1, DEPDC1B, DHFR, DIAPH3, DLGAP5, DMC1, DNA2, DSCC1,
DTL, E2F1, E2F2, E2F7, E2F8, ECT2, EDEM1, EME1, ERCC6L, ESCO2, ESPL1, EXO1, EZH2, FAM111B, FANCA, FANCB, FANCI, FBXO43, FBXO5, FEN1, FIRRM, FOXM1, GINS1, GINS2, GINS4,
GPSM2, GTSE1, H2AX, H2AZ1, HASPIN, HELLS, HJURP, HMGA1, HMMR, HPDL, HROB, IDH2, INCENP, IQGAP3, KIF11, KIF14, KIF15, KIF18A, KIF18B, KIF20A, KIF20B, KIF22, KIF23, KIF24, KIF2C,
KIF4A, KIFC1, KNL1, KNSTRN, KNTC1, KPNA2, LMNB1, LRR1, LRRC59, MAD2L1, MCM10, MCM2, MCM3, MCM4, MCM6, MELK, MKI67, MTFR2, MYBL2, NCAPD2, NCAPD3, NCAPG, NCAPG2, NCAPH, NDC80,
NEIL3, NEK2, NET1, NUF2, NUP37, NUSAP1, OIP5, ORC1, ORC6, PARPBP, PBK, PCLAF, PCNA, PIF1, PKMYT1, PLK1, PLK4, POC1A, POLE2, POLQ, PRC1, PRIM1, PRR11, PTTG1, RACGAP1,
RAD51, RAD51AP1, RAD54L, RECQL4, RFC3, RRM1, RRM2, RUMY2, RUMY4, SACK1D, SAPCD2, SGO1, SGO2, SHCBP1, SKA1, SKA3, SLC25A10, SMC2, SMC4, SPAG5, SPC24, SPC25, SRP54, STIL, STMN1,
SUB1, SUV39H2, TCF19, TEDC2, TICRR, TIMELESS, TIPIN, TK1, TONSL, TOP1, TOP2A, TPX2, TRAIP, TRIP13, TROAP, TTK, TYMS, UBE2C, UBE2G1, UBE2S, UBE2T, UHRF1, VRK1, WDHD1, WDR62,
WDR76, XRCC2, ZNF367, ZWINT

Gene class: Spleen - Mitotic cells (Spleen) (cell type enriched in tissue)
